Organism: Homo sapiens
Source: miEAA, miRTarBase mature

microRNAs (59):
hsa-let-7a-5p hsa-let-7b-5p hsa-let-7c-5p hsa-let-7d-5p hsa-let-7e-5p hsa-let-7f-5p hsa-let-7g-5p hsa-let-7i-5p hsa-miR-103a-3p hsa-miR-107 hsa-miR-124-3p hsa-miR-1245b-5p hsa-miR-1273h-3p hsa-miR-129-5p hsa-miR-1297 hsa-miR-141-3p hsa-miR-155-5p hsa-miR-15a-5p hsa-miR-15b-5p hsa-miR-16-5p hsa-miR-1909-5p hsa-miR-195-5p hsa-miR-196a-5p hsa-miR-196b-5p hsa-miR-200a-3p
hsa-miR-202-3p hsa-miR-205-3p hsa-miR-2467-3p hsa-miR-26a-5p hsa-miR-26b-5p hsa-miR-298 hsa-miR-29b-2-5p hsa-miR-29c-3p hsa-miR-3133 hsa-miR-3142 hsa-miR-3149 hsa-miR-3200-5p hsa-miR-329-5p hsa-miR-330-3p hsa-miR-3613-3p hsa-miR-3678-3p hsa-miR-3944-5p hsa-miR-4458 hsa-miR-4465 hsa-miR-4500 hsa-miR-4517 hsa-miR-4649-3p hsa-miR-4762-5p hsa-miR-498-5p hsa-miR-5197-3p
hsa-miR-545-3p hsa-miR-548p hsa-miR-5700 hsa-miR-589-3p hsa-miR-6516-5p hsa-miR-6768-3p hsa-miR-7162-3p hsa-miR-92a-3p hsa-miR-98-5p

microRNA set: CDV3
